# regulation of membrane permeability

Organism: Xenopus tropicalis
Source: Gene Ontology annotations
Aspect: biological process
Evidence codes: IBA biological aspect of ancestor

Any process that modulates the frequency, rate or extent of the passage or uptake of molecules by a membrane.

Genes annotated directly (1):
- f11r (F11 receptor): involved in, IBA

Further genes annotated to more specific terms (8):
- laptm4a (lysosomal-associated protein transmembrane 4 alpha)
- laptm4b (lysosomal protein transmembrane 4 beta)
- LOC101735170 (acyl-coenzyme A thioesterase THEM4)
- mpv17l (MPV17 mitochondrial membrane protein-like)
- rhot2 (ras homolog family member T2)
- slc25a4 (solute carrier family 25 member 4)
- slc25a5 (solute carrier family 25 member 5)
- slc35f6 (solute carrier family 35 member F6)

Identifier: GO:0090559
Parent terms: is a regulation of biological quality
Child terms with annotated genes: regulation of mitochondrial membrane permeability (6); regulation of lysosomal membrane permeability (2); negative regulation of membrane permeability (2); positive regulation of membrane permeability (1)
